Organism: Mus musculus
Source: miEAA, miRTarBase mature

microRNAs (14):
mmu-miR-297b-3p, mmu-miR-466d-3p, mmu-miR-466e-3p, mmu-miR-466q, mmu-miR-467f, mmu-miR-669f-3p, mmu-miR-539-3p, mmu-miR-467g, mmu-miR-669m-3p, mmu-miR-381-3p, mmu-miR-323-5p, mmu-miR-466n-3p, mmu-miR-466a-3p, mmu-miR-466l-3p

microRNA set: Paxbp1
